Cited4 (Cbp/p300-interacting transactivator, with Glu/Asp-rich carboxy-terminal domain, 4)
Mus musculus, RegNetwork

Targets (15):
- Ankrd22 (ankyrin repeat domain 22)
- Cers2 (ceramide synthase 2)
- Ciita (class II transactivator)
- Crebbp (CREB binding protein)
- Ezh2 (enhancer of zeste 2 polycomb repressive complex 2 subunit)
- Hivep2 (human immunodeficiency virus type I enhancer binding protein 2)
- Hnrnpd (heterogeneous nuclear ribonucleoprotein D)
- Ivns1abp (influenza virus NS1A binding protein)
- Phtf1 (putative homeodomain transcription factor 1)
- Polr3f (polymerase (RNA) III (DNA directed) polypeptide F)
- Rai14 (retinoic acid induced 14)
- Rbm39 (RNA binding motif protein 39)
- Sirt1 (sirtuin 1)
- Tle6 (transducin-like enhancer of split 6)
- Zdhhc6 (zinc finger, DHHC domain containing 6)
